microRNA set: CCHCR1
Species: Homo sapiens
Database: miEAA, miRTarBase mature

microRNAs (2):
hsa-miR-615-3p hsa-miR-346
